# plasma lipoprotein particle remodeling

Organism: Rattus norvegicus
Source: Gene Ontology annotations
Aspect: biological process
Evidence codes: ISO sequence orthology

The acquisition, loss or modification of a protein or lipid within a plasma lipoprotein particle, including the hydrolysis of triglyceride by hepatic lipase, with the subsequent loss of free fatty acid, and the esterification of cholesterol by phosphatidylcholine-sterol O-acyltransferase (lecithin cholesterol acyltransferase; LCAT).

Genes annotated directly (1):
- Apoc1 (apolipoprotein C1): involved in, ISO

Further genes annotated to more specific terms (30):
- Pla2g12b (phospholipase A2, group XIIB)
- Lipg (lipase G, endothelial type)
- Pltp (phospholipid transfer protein)
- Abca5 (ATP binding cassette subfamily A member 5)
- Apoa1 (apolipoprotein A1)
- Scarb1 (scavenger receptor class B, member 1)
- Apoa4 (apolipoprotein A4)
- Lcat (lecithin cholesterol acyltransferase)
- Pla2g2e (phospholipase A2, group IIE)
- Pla2g5 (phospholipase A2, group V)
- Apob (apolipoprotein B)
- Lpl (lipoprotein lipase)
- Apoe (apolipoprotein E)
- Pnliprp2 (pancreatic lipase related protein 2)
- Pla2g3 (phospholipase A2, group III)
- Pnlip (pancreatic lipase)
- Pnliprp1 (pancreatic lipase-related protein 1)
- Apoa2 (apolipoprotein A2)
- Mpo (myeloperoxidase)
- Apoa5 (apolipoprotein A5)
- Apom (apolipoprotein M)
- Apoc2 (apolipoprotein C2)
- Lipc (lipase C, hepatic type)
- Abcg1 (ATP binding cassette subfamily G member 1)
- Pla2g2a (phospholipase A2 group IIA)
- Apoh (apolipoprotein H)
- Pla2g7 (phospholipase A2 group VII)
- Mttp (microsomal triglyceride transfer protein)
- Pla2g10 (phospholipase A2, group X)
- Apoc3 (apolipoprotein C3)

Identifier: GO:0034369
Synonyms: plasma lipoprotein particle remodelling
Parent terms: is a protein-lipid complex remodeling; is a plasma lipoprotein particle organization; part of regulation of plasma lipoprotein particle levels
Child terms with annotated genes: triglyceride-rich lipoprotein particle remodeling (9); low-density lipoprotein particle remodeling (14); high-density lipoprotein particle remodeling (18); plasma lipoprotein particle oxidation (1)
